Organism: Homo sapiens
Source: Enrichr library Jensen COMPARTMENTS
Set type: proteins located in a subcellular compartment
Resource: http://compartments.jensenlab.org/

Genes (26):
FCGR2A, CALD1, PTK2B, GRP, DAB2, HRAS, RET, GHR, C3, MAPK14, DVL1, FYN, IL5, PSMC6, EGFR, EGF, SHC1, EIF3A, IL3, DVL3, GRAP2, GRB2, SRC, SUCLG2, MAP2K7,
XYLT2

Gene set: Shc-Grb2-Sos complex
